response to bacteria variant
Caenorhabditis elegans, WormBase phenotype annotations

Animals exhibit variations in their response to bacteria (pathogenic or non-pathogenic), compared to controls.

Identifier: WBPhenotype:0002545
Parent terms: is a organism environmental stimulus response variant
Child terms with annotated genes: avoids bacterial lawn (465); bacterially unswollen (44); increased susceptibility to bacterial pathogens (22); sickened by nonpathogenic bacteria (3); conditional attraction to bacterial lawn (1); bacterial load in gut variant (6)
Further genes annotated only to more specific terms: 530

Genes whose perturbation gives this phenotype (4):
- dbl-1 (Protein dbl-1): (allele) WBPaper00056577
- eat-4 (Major facilitator superfamily (MFS) profile domain-containing protein;putative vesicular glutamate transporter eat-4): (allele) WBPaper00060628
- T25F10.7 (ncRNA): (allele) WBPaper00056577
- T25F10.9 (ncRNA): (allele) WBPaper00056577
